Organism: Macaca mulatta
Source: Gene Ontology annotations
Aspect: cellular component
Evidence codes: IEA electronic annotation

Genes annotated directly (2):
- ATP1B2 (ATPase Na+/K+ transporting subunit beta 2): located in, IEA
- P2RY12 (purinergic receptor P2Y12): located in, IEA

Further genes annotated to more specific terms (14):
- KCNC2 (potassium voltage-gated channel subfamily C member 2)
- KCNC3 (potassium voltage-gated channel subfamily C member 3)
- DAB2IP (DAB2 interacting protein)
- KCNE3 (potassium voltage-gated channel subfamily E regulatory subunit 3)
- KCNC4 (potassium voltage-gated channel subfamily C member 4)
- SLC4A8 (solute carrier family 4 member 8)
- KCNC1 (potassium voltage-gated channel subfamily C member 1)
- CD22 (CD22 molecule)
- KCNA2 (potassium voltage-gated channel subfamily A member 2)
- SLC6A2 (solute carrier family 6 member 2)
- AMIGO1 (adhesion molecule with Ig like domain 1)
- FLRT1 (fibronectin leucine rich transmembrane protein 1)
- CADM2 (cell adhesion molecule 2)
- KCNB1 (potassium voltage-gated channel subfamily B member 1)

GO term: cell body membrane
The plasma membrane of a cell that bears surface projections such as axons, dendrites, cilia, or flagella, excluding the plasma membrane on cell projections.
Identifier: GO:0044298
Synonyms: cell soma membrane
Parent terms: is a cellular anatomical structure; part of plasma membrane; part of cell body
Child terms with annotated genes: neuronal cell body membrane (14)
